Organism: Homo sapiens
Source: Enrichr library GO Biological Process 2026
Set type: genes annotated to a Gene Ontology biological process
Resource: http://www.geneontology.org/

Genes (9):
DLG1, KCNE3, KCNE5, KCNH2, KCNIP2, NEDD4, NEDD4L, NPPA, WWP2

Gene list: Regulation of Potassium Ion Export Across Plasma Membrane (GO:1903764)
